microRNA set: CTDNEP1
Species: Homo sapiens
Database: miEAA, miRTarBase mature

microRNAs (79):
hsa-miR-1-3p, hsa-miR-122-5p, hsa-miR-1226-3p, hsa-miR-1229-3p, hsa-miR-1233-5p, hsa-miR-125a-3p, hsa-miR-1273h-5p, hsa-miR-128-1-5p, hsa-miR-128-2-5p, hsa-miR-149-3p, hsa-miR-1908-5p, hsa-miR-1910-5p, hsa-miR-1914-3p, hsa-miR-2682-5p, hsa-miR-26b-5p, hsa-miR-299-5p, hsa-miR-30b-3p, hsa-miR-30c-1-3p, hsa-miR-30c-2-3p, hsa-miR-3148, hsa-miR-3184-5p, hsa-miR-3195, hsa-miR-34b-5p, hsa-miR-3689a-3p, hsa-miR-3689b-3p,
hsa-miR-3689c, hsa-miR-3934-5p, hsa-miR-423-5p, hsa-miR-4311, hsa-miR-4436b-3p, hsa-miR-449c-5p, hsa-miR-4514, hsa-miR-4632-5p, hsa-miR-4644, hsa-miR-4645-5p, hsa-miR-4651, hsa-miR-4673, hsa-miR-4685-5p, hsa-miR-4688, hsa-miR-4692, hsa-miR-4725-5p, hsa-miR-4728-5p, hsa-miR-486-3p, hsa-miR-5011-3p, hsa-miR-510-5p, hsa-miR-5194, hsa-miR-5700, hsa-miR-608, hsa-miR-651-3p, hsa-miR-663a,
hsa-miR-6730-5p, hsa-miR-6735-5p, hsa-miR-6738-5p, hsa-miR-6743-5p, hsa-miR-6752-3p, hsa-miR-6756-5p, hsa-miR-6758-5p, hsa-miR-6766-5p, hsa-miR-6777-5p, hsa-miR-6778-5p, hsa-miR-6779-5p, hsa-miR-6780a-5p, hsa-miR-6782-5p, hsa-miR-6784-3p, hsa-miR-6785-5p, hsa-miR-6787-5p, hsa-miR-6788-5p, hsa-miR-6799-5p, hsa-miR-6825-5p, hsa-miR-6837-5p, hsa-miR-6856-5p, hsa-miR-6879-5p, hsa-miR-6883-5p, hsa-miR-6889-5p, hsa-miR-7106-5p,
hsa-miR-744-5p, hsa-miR-764, hsa-miR-7843-5p, hsa-miR-887-5p
